microRNA set: PDAP1
Species: Homo sapiens
Database: miEAA, miRTarBase mature

microRNAs (7):
hsa-miR-124-3p, hsa-miR-155-5p, hsa-miR-181a-5p, hsa-miR-186-5p, hsa-miR-30c-2-3p, hsa-miR-877-3p, hsa-miR-92a-3p
